# Recurrent skin infections

Organism: Homo sapiens
Source: Human Phenotype Ontology gene annotations

Infections of the skin that happen multiple times.

Genes with this phenotype in their diseases (75):
- BLNK (B cell linker): Autosomal non-syndromic agammaglobulinemia (ORPHA:33110, very frequent)
- BLOC1S6 (biogenesis of lysosomal organelles complex 1 subunit 6): Hermansky-Pudlak syndrome 9 (OMIM:614171, 1/1)
- BTD (biotinidase): biotinidase deficiency (OMIM:253260)
- CD79A (CD79a molecule): Autosomal non-syndromic agammaglobulinemia (ORPHA:33110, very frequent)
- CD79B (CD79b molecule): Autosomal non-syndromic agammaglobulinemia (ORPHA:33110, very frequent)
- CFI (complement factor I): complement factor I deficiency (OMIM:610984)
- CHST14 (carbohydrate sulfotransferase 14): Ehlers-Danlos syndrome, musculocontractural type 1 (OMIM:601776, 5/6); Musculocontractural Ehlers-Danlos syndrome (ORPHA:2953, frequent)
- CIB1 (calcium and integrin binding 1): Inherited epidermodysplasia verruciformis (ORPHA:302, very frequent)
- CLPB (ClpB family mitochondrial disaggregase): Autosomal dominant severe congenital neutropenia (ORPHA:486, frequent)
- COL7A1 (collagen type VII alpha 1 chain): Autosomal recessive generalized dystrophic epidermolysis bullosa, severe form (ORPHA:79408, occasional); Autosomal recessive generalized dystrophic epidermolysis bullosa, intermediate form (ORPHA:89842, frequent)
- CTSC (cathepsin C): Haim-Munk syndrome (ORPHA:2342, occasional); Papillon-Lefèvre syndrome (ORPHA:678, frequent)
- DCLRE1C (DNA cross-link repair 1C): Omenn syndrome (OMIM:603554, 1/1)
- DSE (dermatan sulfate epimerase): Musculocontractural Ehlers-Danlos syndrome (ORPHA:2953, frequent)
- DSG1 (desmoglein 1): severe dermatitis-multiple allergies-metabolic wasting syndrome (OMIM:615508, 2/3)
- ELANE (elastase, neutrophil expressed): Cyclic neutropenia (ORPHA:2686, frequent); Autosomal dominant severe congenital neutropenia (ORPHA:486, frequent)
- EPHB4 (EPH receptor B4): Meige disease (ORPHA:90186, frequent)
- FERMT1 (FERM domain containing kindlin 1): Kindler epidermolysis bullosa (ORPHA:2908, frequent)
- FERMT3 (FERM domain containing kindlin 3): leukocyte adhesion deficiency 3 (OMIM:612840)
- FOXC2 (forkhead box C2): Lymphedema-distichiasis syndrome (ORPHA:33001, occasional)
- FOXP1 (forkhead box P1): FOXP1 Syndrome (ORPHA:391372, occasional)
- FOXP3 (forkhead box P3): Immune dysregulation-polyendocrinopathy-enteropathy-X-linked syndrome (ORPHA:37042, occasional)
- GFI1 (growth factor independent 1 transcriptional repressor): Autosomal dominant severe congenital neutropenia (ORPHA:486, frequent)
- GINS1 (GINS complex subunit 1): combined immunodeficiency due to GINS1 deficiency (OMIM:617827)
- GJB2 (gap junction protein beta 2): KID syndrome (ORPHA:477, frequent)
- GJB6 (gap junction protein beta 6): KID syndrome (ORPHA:477, frequent)
- GJC2 (gap junction protein gamma 2): GJC2-related late-onset primary lymphedema (ORPHA:568051, occasional); lymphatic malformation 3 (OMIM:613480)
- HYOU1 (hypoxia up-regulated 1): granulocytopenia with immunoglobulin abnormality (OMIM:233600, 1/1)
- IGHM (immunoglobulin heavy constant mu): Autosomal non-syndromic agammaglobulinemia (ORPHA:33110, very frequent)
- IGLL1 (immunoglobulin lambda like polypeptide 1): Autosomal non-syndromic agammaglobulinemia (ORPHA:33110, very frequent)
- IL17RA (interleukin 17 receptor A): immunodeficiency 51 (OMIM:613953, 1/1)
- IL6R (interleukin 6 receptor): hyper-IgE recurrent infection syndrome 5, autosomal recessive (OMIM:618944)
- IL6ST (interleukin 6 cytokine family signal transducer): hyper-IgE recurrent infection syndrome 4A, autosomal dominant (OMIM:619752, 4/12)
- IL7 (interleukin 7): Inherited epidermodysplasia verruciformis (ORPHA:302, very frequent)
- ITGA6 (integrin subunit alpha 6): Junctional epidermolysis bullosa with pyloric atresia (ORPHA:79403, frequent)
- ITGAV (integrin subunit alpha V): immune dysregulation, neurodevelopmental defects, and colitis (OMIM:621375, 1/2)
- ITGB4 (integrin subunit beta 4): Junctional epidermolysis bullosa with pyloric atresia (ORPHA:79403, frequent)
- KDM6B (lysine demethylase 6B): neurodevelopmental disorder with coarse facies and mild distal skeletal abnormalities (OMIM:618505, 1/1)
- KRT1 (keratin 1): Ichthyosis hystrix of Curth-Macklin (ORPHA:79503, very frequent)
- KRT14 (keratin 14): Autosomal dominant generalized epidermolysis bullosa simplex, severe form (ORPHA:79396, frequent)
- KRT5 (keratin 5): Autosomal dominant generalized epidermolysis bullosa simplex, severe form (ORPHA:79396, frequent)
- LAMA3 (laminin subunit alpha 3): Severe generalized junctional epidermolysis bullosa (ORPHA:79404, very frequent)
- LAMB3 (laminin subunit beta 3): Severe generalized junctional epidermolysis bullosa (ORPHA:79404, very frequent)
- LAMC2 (laminin subunit gamma 2): Severe generalized junctional epidermolysis bullosa (ORPHA:79404, very frequent)
- LRRC8A (leucine rich repeat containing 8 VRAC subunit A): Autosomal non-syndromic agammaglobulinemia (ORPHA:33110, very frequent)
- MBL2 (mannose binding lectin 2): mannose-binding lectin deficiency (OMIM:614372)
- MBTPS2 (membrane bound transcription factor peptidase, site 2): IFAP syndrome 1, with or without BRESHECK syndrome (OMIM:308205, 1/13)
- MMP1 (matrix metallopeptidase 1): Autosomal recessive generalized dystrophic epidermolysis bullosa, severe form (ORPHA:79408, occasional)
- MRTFA (myocardin related transcription factor A): immunodeficiency 66 (OMIM:618847, 1/1)
- MYD88 (MYD88 innate immune signal transduction adaptor): pyogenic bacterial infections due to MyD88 deficiency (OMIM:612260, 2/9)
- NAE1 (NEDD8 activating enzyme E1 subunit 1): neurodevelopmental disorder with dysmorphic facies and ischiopubic hypoplasia (OMIM:620210, 2/4)
- NFE2L2 (NFE2 like bZIP transcription factor 2): immunodeficiency, developmental delay, and hypohomocysteinemia (OMIM:617744, 3/4)
- NFKB1 (nuclear factor kappa B subunit 1): immunodeficiency, common variable, 12 (OMIM:616576, 1/20)
- PGM3 (phosphoglucomutase 3): PGM3-CDG (ORPHA:443811, very frequent)
- PIK3CD (phosphatidylinositol-4,5-bisphosphate 3-kinase catalytic subunit delta): Autosomal non-syndromic agammaglobulinemia (ORPHA:33110, very frequent)
- PIK3CG (phosphatidylinositol-4,5-bisphosphate 3-kinase catalytic subunit gamma): immunodeficiency 97 with autoinflammation (OMIM:619802, 1/1)
- PIK3R1 (phosphoinositide-3-kinase regulatory subunit 1): Autosomal non-syndromic agammaglobulinemia (ORPHA:33110, very frequent)
- PKP1 (plakophilin 1): Ectodermal dysplasia-skin fragility syndrome (ORPHA:158668, occasional)
- PLD4 (phospholipase D family member 4): Systemic Lupus Erythematosus 18 (OMIM:621369, 1/1)
- POLR3A (RNA polymerase III subunit A): Wiedemann-Rautenstrauch syndrome (ORPHA:3455, frequent)
- PRDM12 (PR/SET domain 12): congenital insensitivity to pain-hypohidrosis syndrome (OMIM:616488, 16/20)
- RAG1 (recombination activating 1): Omenn syndrome (OMIM:603554, 1/1)
- RAG2 (recombination activating 2): Omenn syndrome (OMIM:603554, 1/1)
- SASH3 (SAM and SH3 domain containing 3): immunodeficiency 102 (OMIM:301082, 2/4)
- SPI1 (Spi-1 proto-oncogene): Autosomal non-syndromic agammaglobulinemia (ORPHA:33110, very frequent)
- SPINK5 (serine peptidase inhibitor Kazal type 5): Netherton syndrome (OMIM:256500, 34/43)
- SRP19 (signal recognition particle 19): Autosomal dominant severe congenital neutropenia (ORPHA:486, frequent)
- STAT6 (signal transducer and activator of transcription 6): hyper-IgE syndrome 6, autosomal dominant, with recurrent infections (OMIM:620532, 7/16)
- STK4 (serine/threonine kinase 4): combined immunodeficiency due to STK4 deficiency (OMIM:614868, 3/7)
- SYK (spleen associated tyrosine kinase): immunodeficiency 82 with systemic inflammation (OMIM:619381, 1/6)
- TCF3 (transcription factor 3): Autosomal non-syndromic agammaglobulinemia (ORPHA:33110, very frequent)
- TCIRG1 (T cell immune regulator 1, ATPase H+ transporting V0 subunit a3): Autosomal dominant severe congenital neutropenia (ORPHA:486, frequent)
- TMC6 (transmembrane channel like 6): Inherited epidermodysplasia verruciformis (ORPHA:302, very frequent)
- TMC8 (transmembrane channel like 8): Inherited epidermodysplasia verruciformis (ORPHA:302, very frequent)
- XIAP (X-linked inhibitor of apoptosis): X-linked lymphoproliferative disease due to XIAP deficiency (OMIM:300635)
- ZNF341 (zinc finger protein 341): hyper-IgE recurrent infection syndrome 3, autosomal recessive (OMIM:618282, 11/11)

Genes in whose patients this phenotype was looked for and not seen (1):
- WDR83OS (WD repeat domain 83 opposite strand): neurodevelopmental disorder with variable familial hypercholanemia (OMIM:621016, 0/8)

Further genes annotated to more specific terms (76):
- ADA (adenosine deaminase)
- ADAM17 (ADAM metallopeptidase domain 17)
- AIRE (autoimmune regulator)
- AP3B1 (adaptor related protein complex 3 subunit beta 1)
- ATRX (ATRX chromatin remodeler)
- BRAF (B-Raf proto-oncogene, serine/threonine kinase)
- BTK (Bruton tyrosine kinase)
- CARD9 (caspase recruitment domain family member 9)
- CARMIL2 (capping protein regulator and myosin 1 linker 2)
- CD247 (CD247 molecule)
- CD3D (CD3 delta subunit of T-cell receptor complex)
- CD3E (CD3 epsilon subunit of T-cell receptor complex)
- CD3G (CD3 gamma subunit of T-cell receptor complex)
- CD40LG (CD40 ligand)
- CDH23 (cadherin related 23)
- CIITA (class II major histocompatibility complex transactivator)
- CLEC7A (C-type lectin domain containing 7A)
- COPZ1 (coat protein complex I subunit zeta 1)
- CORO1A (coronin 1A)
- CYBA (cytochrome b-245 alpha chain)
- CYBB (cytochrome b-245 beta chain)
- DOCK2 (dedicator of cytokinesis 2)
- DOCK8 (dedicator of cytokinesis 8)
- EPG5 (ectopic P-granules 5 autophagy tethering factor)
- FOXN1 (forkhead box N1)
- GATA1 (GATA binding protein 1)
- IKBKB (inhibitor of nuclear factor kappa B kinase subunit beta)
- IKBKG (inhibitor of nuclear factor kappa B kinase regulatory subunit gamma)
- IKZF2 (IKAROS family zinc finger 2)
- IL10RA (interleukin 10 receptor subunit alpha)
- IL17F (interleukin 17F)
- IL17RC (interleukin 17 receptor C)
- IL2RA (interleukin 2 receptor subunit alpha)
- IL2RG (interleukin 2 receptor subunit gamma)
- IL7R (interleukin 7 receptor)
- IRAK4 (interleukin 1 receptor associated kinase 4)
- ITGB2 (integrin subunit beta 2)
- ITPR3 (inositol 1,4,5-trisphosphate receptor type 3)
- JAK3 (Janus kinase 3)
- KNSTRN (kinetochore localized astrin (SPAG5) binding protein)
- LCK (LCK proto-oncogene, Src family tyrosine kinase)
- LCP2 (lymphocyte cytosolic protein 2)
- LYST (lysosomal trafficking regulator)
- MAN2B2 (mannosidase alpha class 2B member 2)
- MAP3K14 (mitogen-activated protein kinase kinase kinase 14)
- MVK (mevalonate kinase)
- NCF1 (neutrophil cytosolic factor 1)
- NCF2 (neutrophil cytosolic factor 2)
- NFKBIA (NFKB inhibitor alpha)
- NR3C1 (nuclear receptor subfamily 3 group C member 1)
- OTULIN (OTU deubiquitinase with linear linkage specificity)
- PSEN1 (presenilin 1)
- PSENEN (presenilin enhancer, gamma-secretase subunit)
- RFX5 (regulatory factor X5)
- RFXANK (regulatory factor X associated ankyrin containing protein)
- RFXAP (regulatory factor X associated protein)
- RORC (RAR related orphan receptor C)
- SEC61A1 (SEC61 translocon subunit alpha 1)
- SP110 (SP110 nuclear body protein)
- SREBF1 (sterol regulatory element binding transcription factor 1)
- STAT1 (signal transducer and activator of transcription 1)
- STAT3 (signal transducer and activator of transcription 3)
- TFRC (transferrin receptor)
- TLR8 (toll like receptor 8)
- TOP2B (DNA topoisomerase II beta)
- TP53 (tumor protein p53)
- TRAC (T cell receptor alpha constant)
- TRAF3 (TNF receptor associated factor 3)
- TRAF3IP2 (TRAF3 interacting protein 2)
- UBE2A (ubiquitin conjugating enzyme E2 A)
- UROD (uroporphyrinogen decarboxylase)
- UROS (uroporphyrinogen III synthase)
- USP48 (ubiquitin specific peptidase 48)
- USP8 (ubiquitin specific peptidase 8)
- WDR1 (WD repeat domain 1)
- ZAP70 (zeta chain of T cell receptor associated protein kinase 70)

Identifier: HP:0001581
Synonyms: Recurrent cutaneous infections; Skin infections, recurrent
Parent terms: is a Unusual skin infection
Child terms with annotated genes: Recurrent bacterial skin infections (36); Recurrent cutaneous fungal infections (68)
